SCYL3 (Homo sapiens): relations recorded in curated interaction databases

SCYL3 interacts with ACTR3 (BioGRID) [PMID 34079125]; ARCN1 (IntAct/BioGRID) [PMID 32707033]; ARL1 (BioGRID) [PMID 35844135]; ARSF (BioGRID) [PMID 33961781]; ATG7 (BioGRID) [PMID 33961781]; ATG9A (BioGRID) [PMID 34369648]; AURKA (BioGRID) [PMID 33961781]; B3GAT1 (BioGRID) [PMID 34079125]; BCKDHA (IntAct/BioGRID) [PMID 32707033]; BET1 (IntAct/BioGRID) [PMID 29568061]; CAV1 (BioGRID) [PMID 34079125]; CCDC115 (BioGRID) [PMID 33961781]; CD44 (IntAct) [PMID 12651155]; CEP19 (IntAct/BioGRID) [PMID 26638075]; CNN3 (IntAct/BioGRID) [PMID 32707033]; COPA (IntAct/BioGRID) [PMID 32707033, 35271311]; COPB2 (IntAct/BioGRID) [PMID 32707033, 35271311]; COPE (BioGRID) [PMID 35271311]; COPG1 (BioGRID) [PMID 33961781, 35271311]; COPG2 (IntAct/BioGRID) [PMID 32707033, 35271311]; COPZ1 (BioGRID) [PMID 35271311]; CXADR (BioGRID) [PMID 34079125]; CYC1 (BioGRID) [PMID 33961781]; DDX54 (IntAct/BioGRID) [PMID 32707033]; EBAG9 (BioGRID) [PMID 34079125].
SCYL3 interacts with ELOVL5 (BioGRID) [PMID 34079125]; ESR2 (BioGRID) [PMID 29509190]; EXOSC2 (IntAct/BioGRID) [PMID 32707033]; EZR (IntAct/BioGRID/HPRD) [PMID 12651155, 32707033, 34079125]; FARSB (BioGRID) [PMID 33961781]; FHL2 (BioGRID) [PMID 33961781]; GABARAPL1 (IntAct/BioGRID) [PMID 25416956, 32296183]; GABARAPL2 (IntAct/BioGRID) [PMID 32296183]; GJA1 (BioGRID) [PMID 34079125]; GJD3 (BioGRID) [PMID 34079125]; GOLGA1 (BioGRID) [PMID 34079125]; GYS1 (IntAct/BioGRID) [PMID 32707033]; HDAC11 (IntAct/BioGRID) [PMID 28514442]; HNF4A (BIND) [PMID 14988562]; HNRNPLL (BioGRID) [PMID 33961781]; HSD3B7 (BioGRID) [PMID 34079125]; INPPL1 (BioGRID) [PMID 33961781]; ITGB1 (IntAct/BioGRID) [PMID 30021884]; JPH1 (BioGRID) [PMID 33961781]; JPH3 (IntAct) [PMID 32814053]; LAMTOR1 (BioGRID) [PMID 34079125]; LHX8 (IntAct/BioGRID) [PMID 25416956]; MRPS17 (BioGRID) [PMID 33961781]; MTCH2 (BioGRID) [PMID 33961781]; NCAPD3 (BioGRID) [PMID 33961781].
SCYL3 interacts with NCAPH2 (BioGRID) [PMID 33961781]; NMD3 (BioGRID) [PMID 33961781]; NRAS (BioGRID) [PMID 30639242]; OCLN (BioGRID) [PMID 34079125]; OTULINL (BioGRID) [PMID 31056421]; PDGFRB (IntAct/BioGRID) [PMID 35384245]; PPAN (IntAct/BioGRID) [PMID 32707033]; PPIH (IntAct/BioGRID) [PMID 32707033]; PURA (IntAct/BioGRID) [PMID 32707033]; RAB11A (BioGRID) [PMID 34079125, 37232246]; RAB25 (BioGRID) [PMID 37232246]; RAB4A (BioGRID) [PMID 34079125]; RAB5A (BioGRID) [PMID 34079125]; RAB7A (BioGRID) [PMID 34432599]; RAB9A (BioGRID) [PMID 34079125]; RAC3 (BioGRID) [PMID 33961781]; RAP1B (BioGRID) [PMID 33961781]; RFX1 (BioGRID) [PMID 33961781]; SHANK3 (IntAct/BioGRID) [PMID 21653829]; SRBD1 (BioGRID) [PMID 33961781]; SRPK1 (IntAct/BioGRID) [PMID 32707033]; STX6 (BioGRID) [PMID 34079125]; STX7 (BioGRID) [PMID 34079125]; STYK1 (IntAct/BioGRID) [PMID 35384245]; SYAP1 (BioGRID) [PMID 35271311].
SCYL3 interacts with TCAF1 (IntAct/BioGRID) [PMID 32296183]; TGFBRAP1 (BioGRID) [PMID 33961781]; TGOLN2 (IntAct/BioGRID) [PMID 29568061]; TMEM17 (IntAct/BioGRID) [PMID 26638075]; TMEM216 (IntAct/BioGRID) [PMID 26638075]; TMT1A (BioGRID) [PMID 34079125]; TPTE (IntAct/BioGRID) [PMID 27880917]; TRAPPC10 (BioGRID) [PMID 33961781]; TRMT2B (BioGRID) [PMID 33961781]; TXN2 (IntAct/BioGRID) [PMID 25416956, 31515488, 32296183]; UQCRH (BioGRID) [PMID 33961781]; UTP6 (BioGRID) [PMID 33961781]; VAPB (BioGRID) [PMID 33961781]; VASP (BioGRID) [PMID 34079125]; VPS11 (BioGRID) [PMID 33961781]; WDR45B (BioGRID) [PMID 33961781]; XPO1 (BioGRID) [PMID 26673895]; ZFPL1 (BioGRID) [PMID 33961781, 34079125]; ZYX (BioGRID) [PMID 34079125].